regulation of cell differentiation involved in embryonic placenta development (GO:0060800)
Mus musculus, miEAA, GO Annotations indirect mature

microRNAs (11):
- mmu-miR-141-3p
- mmu-miR-15a-5p
- mmu-miR-1903
- mmu-miR-1948-3p
- mmu-miR-297a-5p
- mmu-miR-3059-5p
- mmu-miR-34b-5p
- mmu-miR-491-5p
- mmu-miR-5129-5p
- mmu-miR-590-3p
- mmu-miR-669n
